# Multiple Sclerosis

Organism: Homo sapiens
Source: DisGeNET, all sources
Class: Disease or Syndrome

Score 0.3 or more (46):
CD40, CD58, HLA-DRB1, IL2RA, IL7R, TNFRSF1A, CLEC16A, TYK2, KIF1B, CBLB, HLA-DRA, STAT4, CD6, TNFAIP3, TNFSF14, APOE, HLA-DPB1, HLA-DQB1, ICAM1, IRF8, IFNB1, IFNG, IL1B, IL1RN, IL7,
IL10, IL17A, P2RX7, VDR, NLRP3, CNR1, GC, CASP1, SLC11A1, CLDN11, POMC, PDCD1, NECTIN2, SELE, VCAM1, IL12A, RBPJ, MCAM, BCHE, KCNJ10, TNF

Score 0.1 to 0.3 (320):
PRF1, CYP27B1, HLA-A, HLA-B, HLA-DQA1, STAT3, LRCH1, CD226, IL23R, GPC5, MAPK1, EVI5, ATG5, NR1H3, IFIH1, ERG, TAP2, KIF21B, CCR6, MGAT5, PTPN22, CXCR5, CD86, CCR3, ITGAM,
NOTCH4, RGS1, FCRL3, TAGAP, GALC, GFI1, HSPA1L, PTPN2, RPS6KB1, MERTK, SP140, TMEM39A, MMEL1, ANKRD55, CFB, CTSH, ERBB3, HLA-DMB, HLA-DQA2, HLA-DRB4, IFNGR2, IGHA1, IL2RB, IL13, LRP2,
METTL1, MST1, PVT1, ATXN2, TRAF3, VAV2, IQGAP1, TNFSF15, TSFM, MPHOSPH9, MALT1, ICOSLG, ICOS, TET2, AHI1, GSDMB, BTNL2, SLC2A4RG, ZMIZ1, BACH2, VMP1, ADAD1, ZBTB46, ZNF433, IRGM,
INS-IGF2, FAS, AQP4, BDNF, ZFP36L1, TSPO, C2, MS4A1, CD28, CD40LG, CD69, CDH3, CDSN, CD52, CHI3L1, CISH, CCR5, CRYAB, CSF2, CTLA4, CYP21A2, ACE, S1PR1, ETS1, MLANA,
GEM, GFAP, HLA-C, HLA-DMA, HLA-DQB2, HLA-DRB5, HLA-DRB6, HLA-DRB9, HLA-F, HLA-G, IFNA1, IFNA13, IL1A, IL2, IL4, IL6, IL18, CXCL10, ISG20, ITPR3, KCNMA1, KIR3DL1, AFF3, LAMC2, LEP,
LPP, MANBA, MAZ, MBP, MEFV, CIITA, MMP2, MMP9, MOG, MPO, MTR, MTHFR, NEFL, NFE2L2, PLEK, PLP1, POU5F1, PPARG, PTPRC, RNASEL, BRD2, RNF5, RREB1, TSPAN31, CCL2,
CCL5, SH3BP2, SKIC2, SLC15A2, SPP1, STAT2, TCF19, TRBV20OR9-2, TEF, TIMP1, TLR2, TLR4, TNXB, TOP3A, TRAF1, PRRC2A, BAG6, NELFE, CDR3, GATD3, DHX16, PRKRA, MBTPS1, TNFSF10, WHR1,
SKAP2, PPT2, NPEPPS, ARHGEF10, IQCB1, SPATA2, ELMO1, SAE1, RASGRP1, DLEU1, TNIP1, IFI30, NCOA2, BATF, RGS14, TSBP1, TNFSF13B, HCP5, EHMT2, CEP43, CDC37, FAM107A, ATXN2L, SBNO2, OTUD3,
SLC9A8, DDAH1, PRKD2, PHGDH, AK5, FOXP1, DKKL1, CTNNA3, TNPO2, ERVW-1, IL22, FOXP3, TIMMDC1, IL23A, WWOX, UBASH3A, KRT20, PXK, CDKAL1, BANK1, ATG16L1, SIRPG, CSGALNACT2, ITLN1, INAVA,
MYNN, SLC44A2, PLEKHG5, ARHGAP31, HACE1, PITPNM2, PHRF1, NCOA5, SLAMF7, EPS15L1, IL21, CLSTN2, CENPO, AGBL2, RPAP2, SPEF2, ZNF767P, NAA25, SLC44A4, NDFIP1, BLTP1, ZGPAT, MPV17L2, MACIR, C1QTNF6,
FCRL1, RMI2, AGAP2, LRRK2, RBM45, LINC01620, LACC1, ZFP90, SLC30A7, HORMAD2, PUS10, LRRC34, BRD10, CLECL1, GLIS3, PSORS1C1, SPRED2, JAZF1, PXT1, HCG27, ZBTB38, SYT14, SNHG28, SUMF1, HLA-F-AS1,
HCG22, LINC02649, LINC02656, C1orf141, IL17REL, REL-DT, LINC00243, MCCD1, MIR146A, MIR155, CARINH, MIR326, GGNBP1, MROH3P, SNORA38, LINC01100, MIR181A1HG, CD24, NONOP2, USP8P1, TTC34, WTAPP1, HNRNPA1P68, LINC02580, MIR3681HG,
PPT2-EGFL8, PCAT1, IFNG-AS1, PKIA-AS1, CHROMR, LINC01934, TH2LCRR, IL12A-AS1, ZNF433-AS1, LINC01147, TSBP1-AS1, CASC19, LINC02471, LINC02357, LINC02571, EHMT2-AS1, LRRK2-DT, LINC01967, ERVK-32, LINC02605

Score below 0.1, mostly text-mined (1434):
CX3CR1, CYP24A1, CXCR3, HMGB1, CXCL8, ITGA4, LTA, CD46, PLXNA2, TGFB1, TGM2, TNFRSF1B, IL17D, ERVK-6, HAVCR2, IL27, BCL2, CD68, DPP4, NR3C1, HSPA4, IRF5, NOS2, VEGFA, ADIPOQ,
SIRT1, CCR2, CNTF, CRP, GABPA, HNRNPA1, CXCR2, IL12B, NCAM1, PRL, CXCL12, SOAT1, SOD1, STAT1, IL18R1, EBI3, CXCL13, LILRA3, TLR9, MYDGF, AGER, AGT, AHR, ALB, CD14,
CD19, CNR2, CSF3, EPO, ESR1, ESR2, CBLIF, GJA1, IFNAR1, IGF1, IL4R, IL9, LIF, MAG, MAPT, MX1, NOTCH3, SERPINE1, PECAM1, SERPINA1, PLAT, PON1, RELA, S100B, CX3CL1,
SMPD1, SYT1, THBS1, TIMP2, TAM, SOCS1, PDLIM7, PPARGC1A, HPGDS, ZNF410, GORASP1, WNK1, IL33, CYP2R1, MIR223, ALCAM, CD47, CCR7, OPN1MW, GSTM1, HFE, HLA-DRB3, HPRT1, IFNAR2, IL6ST,
IRF1, KIR2DS1, MTR, NFKB1, NGF, NR4A2, P2RX4, PIK3CG, MOK, UCP2, WAS, TNFSF13, KL, LRPPRC, PADI2, PADI4, RGCC, CD274, LINGO1, C9orf72, MIR145, MIR21, HNRNPA1P10, OPN1MW2, LINC01672,
ERVK-18, OPN1MW3, LOC102723407, LOC102724971, CASP8, CAT, CD34, CD44, CCR4, CP, CUX1, DBP, NQO1, EDN1, FCGRT, FN1, GRN, GSTP1, GSTT1, CFH, HLA-DOA, NR4A1, HSPA1A, HSPA1B, IL5,
IL11, KIF5A, KIR3DL2, KLRC2, LAG3, LBR, LGALS3, MGAT1, MICB, MIF, MMP1, MMP3, MYD88, GNE, NOTCH1, OAS1, TNFRSF11B, PIK3CA, PIK3CB, PIK3CD, PLG, PRKCA, KLK6, PTHLH, PTPN6,
RPL5, CCL20, SDC1, SELPLG, TAC1, TLR3, TP53, ARHGEF5, EOMES, NR0B2, TIMELESS, SH2D2A, ARHGEF2, MSC, PRDX5, HAVCR1, IGHV3OR16-7, IGHV3-69-1, RGMA, PDXP, SIL1, P2RY12, OLIG1, AADAC, ASIC2,
AGTR1, APOA1, AR, B2M, BMP4, SERPING1, CAV1, CD1D, CD27, CD80, ENTPD1, CDR2, CNP, COMT, CREB1, MAPK14, CSF1R, GPR183, EIF2B1, DMTN, EZH2, F2RL1, FCGR1A, FCGR3A, FCGR3B,
GAPDH, GAS6, GPR17, CXCL1, CXCL2, GZMA, GZMB, HLA-E, HMOX1, HP, HPT, HRES1, HSPA2, IGFALS, IL15, IDO1, INS, KLRB1, LAIR1, RPSA, LCN2, MC1R, MMP12, CD200, MT-CO2,
MT-ND1, NHS, NOS1, OMG, PDE7A, PLA2G4A, PML, PPARA, PRB1, MAPK8, PSMB6, PSMD7, PTGS2, RAB4A, ROS1, FBXW4, SLC1A1, SP3, ADAM17, TAP1, CLDN5, YY1, CXCR4, SYN3, TNFSF11,
TP63, AOC3, TNFRSF25, RIPK1, ALKBH1, SPHK1, EIF2B4, EIF2B2, EIF2B5, EIF2S2, SART3, DNM1L, TOB1, RABEPK, LANCL1, TRIM22, SEMA3A, ANP32B, EBNA1BP2, ACAD8, IL37, DLL1, TBX21, GAL, TRPM4,
ACKR3, GJC2, AICDA, SEMA4A, RTN4R, IL17F, TNFRSF13C, IL22RA2, SLCO6A1, TMEM119, ARMH1, GSTK1, MALAT1, LOC390714, MIR150, MIR20A, MIR27A, C20orf181, ERVH-3, ERVK-2, ERVK-12, ERVK-20, ERVK-22, ERVK-11, LOC105379528,
MTCO2P12, H3P28, A2M, SERPINA3, ABCA1, ACHE, ADA, ADCYAP1, PARP1, ADRA1A, ADRA2B, ADRB2, JAG1, AHSG, AKT1, APOC2, FASLG, ARG1, ARG2, ATF4, AXL, CCND1, BCL2L1, BDKRB1, BMP7,
BRCA2, BRS3, BTF3P11, C3, CASP3, CD1A, CD1E, CD4, CD8A, CD38, CDKN2A, CCR1, ACKR2, CR2, CST3, CTNNB1, CYBB, CYP2D6, CYP27A1, DDIT3, DDT, DHCR24, DLD, ATN1, EDNRA,
EGFR, EPHA4, ERV3-1, FABP7, FMR1, FOS, GAD1, GAP43, GATA3, GJB1, GLA, GPR42, H2AX, HBB, HCRT, NRG1, HIF1A, HLA-DRB2, HSP90AA1, ICA1, IFNA17, IGH, IGHG3, CXCR1, IL10RA,
ITGAX, ITGB2, KCNA3, KIR2DL2, KLRC1, LAD1, STMN1, LEPR, LMNB1, LPA, SMAD7, MB, MBL2, MC4R, MECP2, MAP3K5, CXCL9, MIP, KMT2A, NR3C2, MMP7, MST1R, MT-ATP6, MTRR, MYO1C,
NFKB2, NFKBIA, OAS3, P2RX1, P2RX3, P2RX5, P2RY1, P2RY2, SERPINB2, PHB1, PHEX, PTPA, PRKAR1A, MASP1, RELN, PSEN1, PSMD4, PTH, RARA, RORA, S100A1, CCL1, CCL3, CCL7, CCL21,
CCL22, SGK1, ST8SIA1, PMEL, SLC2A4, SLC16A1, SNAP25, SNCB, SOX10, SSRP1, SSTR4, STAT6, STK11, TALDO1, TH, TRAF6, HSP90B2P, TNFRSF4, TYRO3, VIP, TRPV1, ZIC1, FGF23, FZD4, SPARCL1,
CST7, KCNK5, GALR2, INPP4B, SGPL1, CH25H, P2RX6, LPAR2, IL32, S1PR2, NTN1, NCR1, AIM2, PTGES, HTATIP2, CXCR6, GJB6, CCL27, EHD1, IMMT, PARK7, NLRP1, KLRK1, P2RX2, TPX2,
NFASC, SEC14L2, LPAR3, GCA, SND1, SGSM3, DEXI, ANGPTL4, MZB1, TLR7, TLR8, TNFRSF12A, TUG1, ATF7IP, ANO2, SUGP1, CXCL16, LGR6, GAS5, COP1, MMP25, CDCP1, FTO, DHX40, CD276,
QTRT1, ASCC2, TRIM5, KCNH7, CARD16, MRGPRX3, MRGPRX4, CD200R1, GPR151, HT, OXER1, IDO2, RLS1, GPRC6A, MRGPRX1, SLC9A9, STING1, LINC01193, MIR140, MIR142, MIR17, MIR181C, MIR196A2, MIR200A, MIR23B,
VN1R17P, GPR166P, MIR328, MIR384, BDNF-AS, MIR20B, NCF1, OCLN, MICA, KLRC4-KLRK1, P2RX5-TAX1BP3, MIR548AC, SIRT1-AS, NAT1, ABL1, ABO, ASIC1, ACO2, ACTB, ACTG1, ACTG2, ADM, AFP, AGA, AIF1,
AKR1B1, ALOX5, ALOX15, AMH, AMT, ANGPT2, ANPEP, SLC25A4, ANXA1, ANXA2, ANXA5, APC, AIRE, BIRC2, BIRC3, XIAP, APOC1, APOD, APP, APRT, BMAL1, ARSA, ARSF, ASCL2, ASMT,
ATF3, ATM, ATP2B2, BAX, BCL3, TNFRSF17, OPN1SW, BCR, BGLAP, CEACAM1, BLK, BMP1, BMP2, BMP5, BMPR2, DST, BRCA1, BSG, BST2, BTG1, BTK, BUB1B, C1QA, C3AR1, VPS51,
MYRF, CA2, CA12, DDR1, SLC25A20, CALM1, CALM2, CALM3, CANX, CAST, CASP9, KRIT1, CD1B, CD48, CD74, CDH1, CDH17, CDKN1C, CDKN2D, CDX2, CEACAM5, CECR, CETN1, CEACAM3, CEACAM7,
CHAT, CHGA, CHGB, CHIT1, CLU, CLIC1, CCR8, CMKLR1, CNN3, CNTN1, COL2A1, COL11A2, COL17A1, COX8A, CPB1, CLDN3, CPOX, CPT1A, CRHR1, CRK, CRYGC, CRYGD, CRYZ, CSN2, CSN3,
NCAN, CSTF2, CTSE, CTSZ, CYP1B1, CYP2B6, CYP2C19, CYP2C9, CYP3A4, CYP7A1, CYP17A1, DAXX, DCN, DCTN1, DECR1, DHCR7, DHODH, DNASE1, DNTT, DPP6, DPYSL2, DRD2, DSG2, DSPP, TOR1A,
EBF1, S1PR3, EDNRB, EGF, EGR1, EIF4EBP2, ELAVL2, ENO1, EPAS1, EPHB2, ERCC5, ERN1, ETFA, EVI2A, F2R, F9, F10, FABP4, FANCC, FANCD2, FANCG, FDXR, FES, FGF1, FGFR1,
FH, FOXC1, FOXC2, FOXO3, FLNA, FLNB, FNTB, FOLR2, FXN, MTOR, ACKR1, FYN, GABRA3, GAD2, DRC4, GBE1, GCG, GGTA1P, GH1, GHSR, GLI1, GLO1, GNA11, GNB3, GPI,
GPR3, GPR37, GPX4, GRIA2, GRIA3, GRIA4, GRIN2B, GRM1, GRM3, GRM4, GRM5, GRM7, GRM8, GSN, GSR, GTF2B, GTF2H4, GTF2I, GZMK, HCCS, HDAC1, HGF, HLA-DPA1, HMGCR, HNMT,
HOXB4, HRH1, HSPA5, HSPB1, HSPD1, HTC2, IFI16, IFN1@, IFNA2, IFNGR1, IGF1R, IGFBP1, IGFBP3, IL3, IL5RA, IL6R, IL10RB, IL12RB2, IL16, TNFRSF9, INSRR, IRAK1, IRF6, IRS1, ITGA1,
ITGAL, JAK1, JAK2, JAK3, KCNK3, KDR, KIR2DL1, KIR2DL3, KIR2DL4, KIR3DS1, KLKB1, KLRD1, KNG1, KLC1, LALBA, LAMA4, LBP, LCN1, LDHA, LDLR, LGALS1, LGALS8, LGALS9, LIG4, LMNA,
LPL, LRP1, LY6E, SMAD4, MAP2, MARK3, MAS1, MATK, MCC, MDK, MFAP1, MMP8, MPP1, MPZ, MSN, MT2A, MT-ATP8, MT-CYB, MT-ND2, MT-ND5, MTNR1B, MT-TL1, MUC1, MYCN, MYO9B,
MYT1, NAIP, NEFM, NFATC2, NFYA, NINJ1, NINJ2, NOS3, NPY, NOTCH2, CCN3, NPHS1, NT5E, NTF3, OGG1, OLR1, OSM, P4HB, PC, PCBP1, PCK1, PCSK1, PDE4B, ENPP2, CFP,
ABCB1, PLA2G1B, PLA2G2A, PLD1, PLTP, PMP22, PNMT, POLG, PON2, POU2AF1, PRCC, PRCP, PRKCB, PRKCE, PKN2, EIF2AK2, PRLR, PRNP, PROC, PRSS3, KLK10, PSG2, PSMB9, PSMD10, PSMD12,
PTAFR, PTGER4, PTN, PTPN4, PTPN11, PTPRCAP, PTPRM, PTPRN, PTX3, PVALB, PVR, RABGGTA, RABGGTB, RAC2, RAF1, RAP1A, PLAAT4, REL, REG1A, RELB, REN, RFX1, RNASE2, RNF6, RPA1,
RPS4X, RPS6, SORT1, S100A8, S100A9, S100A12, SALL1, SARS1, ATXN7, ATXN8OS, CLEC11A, SCN8A, SCN10A, CCL4, CCL8, CCL11, CCL13, CCL15, CCL17, CCL18, CCL19, CXCL11, CXCL5, SELP, SRSF1,
SGCG, SH3GL2, SHH, SHMT1, SLC1A2, SLC1A3, SLC1A4, SLC6A4, SLC16A2, SIGLEC1, SNCA, FSCN1, SOD2, SORL1, SOX2, SP1, SPAST, STAT5A, STAT5B, STX1A, ABCC8, VAMP2, SYN1, TAC3, MAP3K7,
ZEB1, TRA, TRB, TDO2, PRDX2, TERC, TFPI, TGFA, TGFB2, TGFB3, TGFBR1, TIMP3, TKT, ICAM5, TLN1, TLR1, TSPAN4, TP53BP1, TP73, TPI1, TPMT, TPP2, TPSAB1, TRAF2, TRPM2,
GFUS, TUBA4A, TXN, TXNRD1, TYR, TYROBP, UBC, UBTF, UQCRFS1, KDM6A, VAV1, VCL, VIPR2, VRK2, WNT3, WT1, XBP1, XRCC1, XRCC5, YWHAZ, SLC30A3, DNALI1, DDX39B, PLA2G7, AIMP2,
NR4A3, CDK2AP1, DYSF, PLA2G6, FKBP6, GPR65, SEMA7A, PIK3R3, CNTNAP1, ELP1, USO1, HSD17B6, OASL, TNFSF12, TNFSF9, TNFRSF14, RIPK2, TNFRSF6B, DLK1, TNFRSF11A, TNFRSF10D, TNFRSF10C, TNFRSF10B, TNFRSF10A, HDAC3,
ASAP2, NR1I2, APLN, PER3, CACNA1H, BCL10, BSN, MBD2, HAP1, SLC25A14, SOCS3, CLDN12, SLC16A4, SLC16A3, ATG12, DLG5, NOG, STK17B, ADGRG1, SNORD27, CD83, B4GALT6, CD163, COX5A, NRXN1,
GRAP2, CYP7B1, QKI, GSTO1, EIF2AK3, FHL5, SLC25A27, ADAMTS4, ADAMTS3, ADAMTS1, GDF15, GOSR1, BAG4, BAG3, H6PD, CLOCK, CYTIP, CARTPT, CTR9, ARNT2, MFN2, SH2B3, CHAF1A, IL18BP, TSPAN32,
EDIL3, BCAP31, ATP6AP2, FLOT1, PRSS16, LILRB2, TCIRG1, IKZF1, CCL26, ABCA7, WFDC2, C1D, FST, NXF1, CRTAP, KAT5, TXNRD2, AHSA1, USP16, TXNIP, CELF1, YME1L1, MASP2, CCR9, HPSE,
CYP46A1, LILRB1, MMP24, RALBP1, PRDX3, RAB40B, RAB32, METAP2, LILRB4, LILRA1, ADRM1, ADAMTS13, POLG2, HRH3, NRM, USP18, ACOT7, IKZF3, MMRN1, RAB3GAP1, SIRT2, SORCS3, IGSF9B, CIC, GANAB,
SYT11, CUX2, SYNE1, ADNP, SIRT3, NNT, RIGI, AMACR, BACE1, SLC7A11, IL17RA, PANX1, PRPF6, RAB3GAP2, TXN2, PART1, EEF1AKMT3, RNF19A, ADGRA2, CNTNAP2, POLDIP2, CLEC4E, SACS, HSPB8, OSTF1,
SH3YL1, B3GAT1, EIF2AK1, AGO2, IL17C, TOR2A, IGHV4-39, IGHV3-52, IGHV3-23, TRBV20-1, TRBV5-2, TRIB2, UHRF1, PDZRN4, CERS2, SLC40A1, SOX8, KCNIP1, PIK3R4, NOX4, IL21R, MBL3P, TRAT1, IBD5, TMED5,
DESI2, POLR1D, RMDN1, SDF4, EGFL7, HSPA14, CKLF, TFDP3, RASL12, SLC25A37, ISYNA1, HSD17B7, RASD1, IFT25, ERAP1, TREM2, GNG2, DGCR8, DDIT4, DLL4, RRN3, XAF1, TRPM7, PGPEP1, SARS2,
MARCHF1, SLC52A1, DARS2, RMDN3, SLC25A36, OGFOD1, TMEM74B, TBC1D2, TNFRSF19, PLXNA3, OTUB1, AMBRA1, SYBU, WDR11, ASF1B, CSGALNACT1, ACOT13, DEFB103B, KLHL7, TWNK, RETN, ZC3HAV1, SPHK2, HMCES, FAM20C,
RLFP1, CD177, RTN4, ADGRG6, CEMIP, KIR2DL5A, ABHD6, NDRG2, ERMN, AHRR, MAVS, ZFAT, EP400, HAMP, NLRC4, ACE2, HRH4, CRLF2, NOD2, ABCG4, ROBO3, CSMD1, IL25, PINK1, GGCT,
TRPM8, DHX58, MMP28, DHRS11, NOX5, RIC3, NLRX1, GSDMD, CAMKMT, CCDC134, SPG11, ELL3, DNAJC5, PDCD1LG2, COLEC12, DOCK8, ARHGAP24, FAM167A, TRAPPC9, RIOK1, ITCH, KAT8, CARD11, SYVN1, L3MBTL3,
IL17RC, TSLP, ATG16L2, INTS4, HELB, NEURL3, OPN4, PRRT2, C1QTNF3, MOGAT1, OLFM3, ANTXR2, TPH2, NLRP5, HSPB6, TPRG1L, DUSP15, NCOA7, DOCK11, ADAMTS14, PTGR2, CD300LF, APCDD1, PDIK1L, PLB1,
GPBAR1, RMDN2, BTLA, CLEC12A, FSIP1, ANKFN1, IFNLR1, TMPRSS6, ZNF596, CRTC2, CRYGEP, UNC13D, TIGIT, TBATA, CERS6, YTHDF3, SFTA3, TAC4, GK5, COPD, SEC14L3, IFNL3, RGMB, FIRRE, CLEC4D,
HCAR2, C1QTNF9, ASPNAT, GLDN, TGM6, HSD17B13, ACTBL2, H3P44, AMIGO2, HCP5B, CA13, THEMIS, PSMG4, TOB1-AS1, LINC01194, ERVFRD-1, MIRLET7E, MIRLET7I, MIR106A, MIR125A, MIR126, MIR127, MIR132, MIR15A, MIR15B,
MIR18A, MIR191, MIR19B1, MIR210, MIR214, MIR219A1, MIR22, MIR23A, MIR25, MIR26A1, MIR27B, MIR29B1, MIR29B2, MIR301A, MIR30A, MIR30D, MIR31, MIR320A, MIR34A, MIR96, MIR99B, TNFSF12-TNFSF13, DEFB103A, POTEKP, MIR148B,
MIR340, MIR342, MIR376C, MIR422A, KIR2DL5B, MIR448, MIR409, MIR524, MIR499A, MIR455, POTEM, MIR572, MIR590, MIR633, MIR645, MIR648, CDKN2B-AS1, HOTAIR, MIR665, MIR922, HBD, AFA1, MEF2B, ERVW-2, HOTAIRM1,
LINC-ROR, MAFTRR, THRIL, LOC102723971, GSTT1-AS1, RN7SL263P, H3P13, H3P24, H3P29

UMLS: C0026769
